Organism: Sus scrofa
Source: Gene Ontology annotations
Aspect: molecular function
Further genes annotated only to more specific terms: 1108
Evidence codes: IBA biological aspect of ancestor; IEA electronic annotation

Genes annotated directly (2):
- DPM2 (dolichyl-phosphate mannosyltransferase subunit 2, regulatory): enables, IEA; IBA
- RAB3GAP2 (RAB3 GTPase activating non-catalytic protein subunit 2): contributes to, IBA

Genes annotated directly: enables, IBA (6):
COX6A1, CALML4, COX6A2, ACTR5, SCG5, CALML5

Genes annotated directly: enables, IEA (11):
PSMD1, CFLAR, P4HTM, PSMD3, SBF1, MTMR9, SLN, RGN, BRCC3, PSMD2, TRIB1

GO term: enzyme regulator activity
A molecular function regulator that modulates a catalytic activity.
Identifier: GO:0030234
Synonyms: catalytic regulator activity; enzyme modulator
Parent terms: is a molecular function regulator activity
Child terms with annotated genes: enzyme inhibitor activity (373); enzyme activator activity (484); cyclase regulator activity (9); kinase regulator activity (220); phosphatase regulator activity (90); nitric-oxide synthase regulator activity (4); histone deacetylase regulator activity (2); histone acetyltransferase regulator activity (2); ornithine decarboxylase regulator activity (5); cysteine-type endopeptidase regulator activity involved in apoptotic process (14); ubiquitin-protein transferase regulator activity (20); nucleoside-triphosphatase regulator activity (417); peptidase regulator activity (227); methyltransferase regulator activity (3)
